integrin binding (GO:0005178)
Drosophila melanogaster, FlyEnrichr library GO Molecular Function 2018

Set type: genes annotated to a Gene Ontology molecular function

Genes (10):
shv Tig Ccn plx mys Ret sas rhea CG17211 Itgbn
